Organism: Mus musculus
Source: Mouse Genome Informatics, Mammalian Phenotype annotations of single-gene genotypes

Genes whose perturbation gives this phenotype (1):
- Pkd1 (polycystin 1, transient receptor potential channel interacting): Pkd1<tm1Jzh>/Pkd1<tm1Jzh> PMID:12514735

Phenotype: abnormal kidney epithelial cell primary cilium physiology
any functional anomaly of the non-motile primary cilia found on renal epithelial cells and thought to act as a mechanical sensor to detect renal tubular fluid; impaired mechanical response of primary cilia to physiological fluid flow, or abnormalities in intracellular Ca2+ increase in response to fluid stress may alter renal (tubular) cell proliferation and differentiation and lead to renal cyst formation
Identifier: MP:0011744
Synonyms: abnormal kidney epithelial cell primary cilia physiology; abnormal renal epithelial cell primary cilia physiology; abnormal renal epithelial cell primary cilium physiology; abnormal renal monocilium physiology; abnormal renal primary cilium physiology
Parent terms: is a abnormal kidney physiology; is a abnormal nonmotile primary cilium physiology
